microRNA set: PSMA1
Species: Homo sapiens
Database: miEAA, miRTarBase mature

microRNAs (9):
hsa-miR-548l, hsa-miR-5701, hsa-miR-891b, hsa-miR-659-3p, hsa-miR-218-1-3p, hsa-miR-3973, hsa-miR-520h, hsa-miR-4772-3p, hsa-miR-520g-3p
